Compound: SIBUTRAMINE
Species: Homo sapiens
Database: Probes & Drugs

Targets (22):
- TSHR (thyroid stimulating hormone receptor): biochemical pActivity 4.6
- ALOX15 (arachidonate 15-lipoxygenase): biochemical pActivity 4.7
- MAPT (microtubule associated protein tau): biochemical pActivity 4.5
- KCNH2 (potassium voltage-gated channel subfamily H member 2): biochemical pActivity 5.08
- HTR2A (5-hydroxytryptamine receptor 2A): biochemical pActivity 5.99
- CYP2B6 (cytochrome P450 family 2 subfamily B member 6): inhibitor; biochemical pActivity 5.79
- OPRK1 (opioid receptor kappa 1): biochemical pActivity 5.32
- LMNA (lamin A/C): biochemical pActivity 6.1
- CYP3A4 (cytochrome P450 family 3 subfamily A member 4): biochemical pActivity 5.25
- LEF: biochemical pActivity 4.5
- ADRA2A (adrenoceptor alpha 2A): biochemical pActivity 5.67; cellular pActivity 4.52
- SLC6A3 (solute carrier family 6 member 3): inhibitor; biochemical pActivity 6.3; cellular pActivity 6.25
- SLC6A4 (solute carrier family 6 member 4): inhibitor; biochemical pActivity 5.96; cellular pActivity 5.82
- ADRA2B (adrenoceptor alpha 2B): biochemical pActivity 5.37; cellular pActivity 5.79
- RORC (RAR related orphan receptor C): biochemical pActivity 5.0
- HTR2B (5-hydroxytryptamine receptor 2B): biochemical pActivity 4.88
- KCND3 (potassium voltage-gated channel subfamily D member 3): blocker; biochemical pActivity 4.7
- CHRM2 (cholinergic receptor muscarinic 2): cellular pActivity 4.72
- MAPK1 (mitogen-activated protein kinase 1): biochemical pActivity 4.47
- ADRA2C (adrenoceptor alpha 2C): biochemical pActivity 5.77
- SLC6A2 (solute carrier family 6 member 2): inhibitor; biochemical pActivity 5.25; cellular pActivity 5.25
- ALDH1A1 (aldehyde dehydrogenase 1 family member A1): biochemical pActivity 4.4
